# male meiosis chromosome segregation (GO:0007060)

Organism: Drosophila melanogaster
Source: FlyEnrichr library GO Biological Process GeneRIF
Set type: genes linked to the term through PubMed papers that mention both

Genes (12):
polo, Blm, cal1, wrd, cid, Sse, sunn, mei-S332, sds22, Cenp-C, mtrm, wdb
